GO0005911 cell cell junction
Rattus norvegicus, miEAA, miRWalk GO mature

microRNAs (11):
rno-miR-1-3p, rno-miR-100-5p, rno-miR-124-3p, rno-miR-21-5p, rno-miR-223-3p, rno-miR-29b-3p, rno-miR-30a-3p, rno-miR-383-5p, rno-miR-485-5p, rno-miR-99a-5p, rno-miR-99b-5p
